# embryonic abdominal segment 9

Organism: Drosophila melanogaster
Source: Alliance of Genome Resources curated wild-type expression

Any abdominal segment 9 of the embryo.

Genes expressed here (6):
- Ten-a (Tenascin accessory): (embryonic stage 16, immunohistochemistry) PMID:12175511
- Abd-B (Abdominal B): (embryonic stage 15, immunohistochemistry) PMID:16319117
- mir-iab-8 (mir-iab-8 stem loop): (embryonic stage 14, RNA in situ) PMID:18172163; (embryonic stage 11, RNA in situ) PMID:18172160
- lncRNA:iab8 (long non-coding RNA:iab8): (embryonic stage 11, in situ reporter) PMID:18172160; (embryonic stage 14, in situ reporter) PMID:18172163
- en (engrailed): (embryonic stage 8, immunohistochemistry) PMID:3935318
- rpr (reaper): (embryonic stage 12, RNA in situ) PMID:12711543

Further genes annotated to more specific terms (1):
- Wnt2 (Wnt oncogene analog 2)

Identifier: FBbt:00000181
Parent terms: is a abdominal segment 9; is a embryonic terminal segment; part of embryonic telson
Child terms with annotated genes: male genital disc primordium (1)
